Npas2 (neuronal PAS domain protein 2)
Mus musculus, DoRothEA, low-confidence levels D and E

Confidence scale: A (highest, curated) to E (lowest, predicted from motifs or co-expression)

Confidence E, positive mode of regulation (542):
1110038F14Rik, 4931414P19Rik, Aagab, Aamdc, Aarsd1, Abca13, Abcc1, Abhd17c, Ablim2, Abr, Abtb1, Abtb2, Acadm, Acap3, Accs, Ace, Acrbp, Acsl5, Actr3b, Adap1, Adcy9, Adgrl1, Adhfe1, Adnp2, Adss1,
Afdn, Agpat3, Akt1, Aldh4a1, Alg6, Ambp, Angpt1, Ank3, Ankrd1, Anks6, Ano9, Anxa4, Anxa6, Ap3d1, Aqp6, Arhgap45, Ascc2, Asphd2, Ass1, Atg5, Atp1a1, Atp2a2, Atp2c2, Atp6v1b2, Avpr2,
B4galt3, Bcl11a, Bean1, Bhlha15, Bicdl1, Bmal1, Bmal2, Bora, Brd4, Brsk1, Btaf1, Btnl9, C2cd2l, C2cd4c, Cacna1b, Cald1, Caln1, Camsap3, Cant1, Capn15, Carhsp1, Cavin2, Cbfa2t3, Cbx2, Cc2d1a,
Ccdc57, Ccdc6, Ccno, Ccr6, Cd55, Cd55b, Cd7, Cdc23, Cdk2ap1, Cdk2ap2, Cdk5r1, Cdkl3, Cep152, Cep170b, Cep85l, Cerk, Cfap43, Cftr, Chadl, Chd4, Chi3l1, Chlsn, Chmp7, Ciart, Cisd1,
Ckm, Clec16a, Cmtm2a, Cmtm2b, Cmtm7, Cndp2, Coa7, Cops7a, Copz2, Coro2a, Coxfa4l2, Cracr2a, Crhbp, Crispld2, Cry1, Cry2, Crybb1, Csf2rb, Csf2rb2, Csmd1, Cst7, Cthrc1, Ctnna2, Cul4a, Cyfip1,
Cys1, D430019H16Rik, Dbn1, Dcaf8, Dda1, Ddx59, Defb29, Dgkb, Dhx37, Diaph1, Dleu7, Dlg5, Dlgap1, Dmkn, Dmrt2, Dnaaf4, Dnaaf5, Dnajc12, Dnajc5, Doc2b, Dok7, Dpagt1, Dpep1, Dpm2, Dtx2,
Dyrk2, Dzip1, Ecpas, Egln3, Eif4g1, Elk1, Elovl5, Emid1, Emilin1, Eml2, Emp2, En2, Eno1, Eno1b, Enox1, Epb41, Eps8l1, Eri1, Fam120b, Fam193b, Fam217b, Fam241b, Fam81b, Fastk, Fbf1,
Fbh1, Fcrl6, Fjx1, Fkbp11, Fkrp, Foxl1, Furin, Gabrb3, Gal, Gale, Galnt15, Gckr, Gcn1, Gfod2, Ggn, Gkn1, Glrx, Gpatch4, Gpi1, Gpm6a, Gpr108, Grhl1, Grhpr, Gria1, Grk4,
Gtf3a, Guk1, H2-Q5, H2-T13, Hars2, Has3, Hdac4, Hebp2, Hkdc1, Hlf, Hmga1, Hmga1b, Hmgcl, Hnf4g, Hnrnpa1, Hrc, Hsp90ab1, Hus1b, Icam5, Igfbp2, Ikzf1, Il12rb1, Il13, Il1r1, Il1rl2,
Inpp5b, Ints3, Isoc2a, Isoc2b, Itgb3, Itprip, Jade1, Kank1, Kcmf1, Kcnip4, Kcnk1, Kctd1, Kif26a, Kif2a, Klhl25, Kprp, Krtap5-2, Lama1, Ldhal6b, Ldlrad3, Letm1, Lims1, Lnx1, Lpar5, Lpcat3,
Lrmda, Lrrc14b, Lrrc23, Lrrc34, Lrrc56, Lsg1, Ly6h, Lypd8, Macroh2a1, Mafg, Map3k9, Mapkapk3, Marchf3, Matn4, Mau2, Max, Mccc2, Mcm5, Mcrs1, Med12, Meis3, Met, Mettl3, Mia2, Mical2,
Mlip, Mmp24, Ms4a13, mt-Co3, Mterf1a, Mterf1b, Mug1, Mug2, Mybbp1a, Mydgf, Myh7b, Mymk, Myo16, Myo1e, Nadk, Nat10, Nav2, Ncald, Ncln, Ndufaf7, Necap2, Nectin4, Nfatc4, Nfe2l3, Nfix,
Nhsl1, Nid1, Nkd2, Nme2, Noc3l, Nod1, Nop14, Nova2, Npc1, Nppb, Nr2f2, Nsmf, Nudt7, Nup37, Odc1, Ogfr, Olah, Oplah, Or5au1, Or5t17, Or5t5, Or5t9, Or6b2, Or6b2b, Or6b3,
P4htm, Pacsin1, Padi4, Palm3, Pcx, Pde2a, Pdhb, Pdpn, Per1, Per2, Per3, Pex19, Pex26, Pgbd1, Pgm2, Pheta1, Pim1, Pitpna, Pitpnm1, Pitpnm2, Pkm, Plb1, Plekha7, Plekhh1, Plekhm1,
Plekhm2, Plet1, Plin3, Plxna1, Pogk, Poldip3, Pole4, Polr3d, Ppa2, Ppard, Ppp1r12b, Ppp1r13l, Ppp1r14b, Ppp1r1b, Ppp2r3d, Prdx3, Prpf40b, Prrc2b, Ptchd3, Ptgds, Ptges2, Ptpn3, Purg, Qser1, Rab17,
Rab3il1, Rad9a, Rangap1, Rap1gap2, Rasl10b, Rbbp8, Rcc1, Retreg1, Rfc4, Riok2, Rita1, Rnd3, Rnf212, Rnf223, Rnf24, Rpl22l1, Rras2, Rrbp1, Rsph10b, Rttn, S100b, Sack1g, Samd4, Sar1b, Sarm1,
Scmh1, Scn4b, Scrt2, Sdc4, Sdcbp2, Sec14l1, Sec24a, Sec24d, Sec61a1, Sema3d, Sema6d, Senp1, Serinc2, Serpina1f, Serpine2, Sfmbt2, Sh3bp5, Sh3pxd2b, Sh3rf1, Sh3tc2, Sipa1l1, Sirpa, Sirpb1a, Sirpb1b, Sirpb1c,
Sirt7, Slc11a2, Slc16a11, Slc17a9, Slc1a5, Slc24a4, Slc25a31, Slc26a5, Slc27a4, Slc33a2, Slc35f2, Slc38a12, Slc38a5, Slc6a1, Slc6a9, Slc7a1, Slco5a1, Slfn14, Smad2, Smarca4, Smg5, Sos1, Spmip9, Spred2, Spred3,
Srd5a3, Srxn1, Ss18l1, Ssrp1, Sstr5, St6galnac4, Stk24, Stpg3, Stx2, Stxbp2, Styk1, Sulf1, Suox, Sybu, Sycp2, Synj2, Syt8, Taf12, Tbc1d24, Tbl1x, Tcea3, Tcerg1, Tef, Tektip1, Tex101,
Tex28, Tfeb, Tgfb2, Thsd7b, Tlk1, Tlx2, Tm9sf4, Tmem40, Tnip2, Tnn, Tnpo2, Tpbg, Traf3ip2, Trappc9, Trim16, Trmt61a, Trp53rka, Trp53rkb, Trp73, Trpm2, Trpv6, Tspan15, Ttf2, Ttyh3, Tuba1c,
Tvp23b, Twnk, Tyrp1, Tysnd1, Ube2b, Ube2q2, Uck2, Ugt8a, Urb1, Usp31, Usp49, Uts2, Uvrag, Vars1, Vcan, Vcf2, Vdr, Vipas39, Virma, Vnn1, Vps13d, Wdsub1, Xpr1, Yars1, Zbed4,
Zbtb11, Zbtb7b, Zc3h11a, Zcchc14, Zdhhc5, Zdhhc9, Zfp239, Zfp296, Zfp593, Zfp598, Zfp638, Zfp711, Zfp831, Zik1, Zmynd11, Zswim4, Zzz3
